microRNA set: mir-302 2
Species: Homo sapiens
Database: miEAA, miRBase Family precursor

microRNAs (1):
hsa-mir-302e
